# mitotic cell cycle phase transition

Organism: Candida parapsilosis CDC317
Source: Gene Ontology annotations
Aspect: biological process
Evidence codes: IEA electronic annotation

The cell cycle process by which a cell commits to entering the next mitotic cell cycle phase.

Genes annotated directly (1):
- CLB2 (B-type cyclin): acts upstream of or within, IEA

Further genes annotated to more specific terms (3):
- CDC7 (serine/threonine protein kinase)
- CDC28 (cyclin-dependent serine/threonine-protein kinase)
- SWI6 (transcriptional regulator)

Identifier: GO:0044772
Parent terms: is a cell cycle phase transition; is a mitotic cell cycle process
Child terms with annotated genes: G1/S transition of mitotic cell cycle (3); G2/M transition of mitotic cell cycle (1)
